Organism: Homo sapiens
Source: DSigDB
Evidence: ChEMBL activity

Targets (4):
- ALDH1A1 (aldehyde dehydrogenase 1 family member A1): Potency 630.9 nM; Potency 501.2 nM
- ATAD5 (ATPase family AAA domain containing 5): Potency 18348.9 nM
- HPGD (15-hydroxyprostaglandin dehydrogenase): Potency 19952.6 nM
- MAPT (microtubule associated protein tau): Potency 17782.8 nM

Compound: bromoenol lactone
